Organism: Rattus norvegicus
Source: Gene Ontology annotations
Aspect: cellular component
Evidence codes: IBA biological aspect of ancestor; IDA direct assay; IEA electronic annotation; ISO sequence orthology; ISS sequence or structural similarity

Genes annotated directly (5):
- Snx5 (sorting nexin 5): part of, ISS; IEA; ISO
- Vps26a: part of, IDA PMID:11102511; IEA; ISO
- Snx27 (sorting nexin 27): colocalizes with, ISS | part of, ISO
- Tbc1d5 (TBC1 domain family, member 5): part of, IBA; ISO
- Vps29: part of, IEA; ISS; IBA; ISO

Genes annotated directly: part of, IEA; ISO (5):
- Vps35
- Snx6 (sorting nexin 6)
- Vps26b
- Snx1 (sorting nexin 1)
- Snx2 (sorting nexin 2)

Genes annotated directly: colocalizes with, IEA | part of, ISO (4):
Ankfy1 Dennd5a Snx8 Trim27

Genes annotated directly: part of, ISO (9):
Dctn1, Dennd4c, Entr1, Entr1l1, Entr1l2, Entr1l3, Magel2, Rab7a, Snx3

Further genes annotated to more specific terms (1):
- Snx32 (sorting nexin 32)

GO term: retromer complex
A conserved hetero-pentameric membrane-associated complex involved in retrograde transport from endosomes to the Golgi apparatus. The budding yeast retromer comprises Vps35p, Vps29p, Vps26p, Vps5p, and Vps17p. The mammalian complex shows slight variation in composition compared to yeast, and comprises SNX1 or SNX2, SNX5 or SNX6, VPS26A or VPS26B, VPS29, and VPS35.
Identifier: GO:0030904
Parent terms: is a membrane protein complex; part of endomembrane system
Child terms with annotated genes: retromer, tubulation complex (5); retromer, cargo-selective complex (4)
